Highly expressed in Chondroblast
Rattus norvegicus, miEAA, Cellular miRNAome Highly expressed mature

microRNAs (11):
- rno-let-7c-5p
- rno-let-7f-5p
- rno-miR-100-5p
- rno-miR-10b-5p
- rno-miR-125b-5p
- rno-miR-127-3p
- rno-miR-143-3p
- rno-miR-21-5p
- rno-miR-22-3p
- rno-miR-221-3p
- rno-miR-27a-3p
